# trophoblast giant cell differentiation

Organism: Homo sapiens
Source: miEAA, miRPathDB GO Biological process mature

microRNAs (7):
hsa-miR-199a-5p hsa-miR-223-3p hsa-miR-125a-5p hsa-let-7f-2-3p hsa-miR-30d-5p hsa-miR-125b-5p hsa-miR-203a-3p
